Organism: Rattus norvegicus
Source: Alliance of Genome Resources disease annotations
Evidence codes: IEA electronic annotation

Associated genes (2):
- RT1-Bb (RT1 class II, locus Bb): implicated via orthology, IEA based on HLA-DQB1 (Hsa)
- RT1-B (RT1 class II, locus B): implicated via orthology, IEA based on HLA-DQB1 (Hsa)

Disease: common wart
A viral infectious disease that results in infection located in skin, has material basis in human papillomavirus (types 2 and 4). This infection is characterized by a raised wart with roughened surface, most common on hands, but can grow anywhere on the body.
Identifier: DOID:11165
Parent terms: is a Human papillomavirus infectious disease
